# Prostatic Neoplasms (part 1 of 2)

Organism: Mus musculus
Source: Rat Genome Database disease ontology annotations
Further genes annotated only to more specific terms: 1135
Evidence codes: EXP inferred from experiment; IAGP association of genotype and phenotype; IDA direct assay; IEP expression pattern; IMP mutant phenotype; ISO sequence orthology

Tumors or cancer of the PROSTATE.

Genes annotated directly (666):
- Aaas: ISO from CTD PMID:24763052
- Abcc4: ISO from CTD PMID:17003774
- Abcg5: ISO from CTD PMID:22919386
- Abo: ISO from CTD PMID:17013881
- Abr: ISO from CTD PMID:24763052
- Ace (angiotensin I converting enzyme): ISO from CTD PMID:17465223
- Ache: ISO from CTD PMID:20356562
- Acp3 (acid phosphatase 3): ISO PMID:15240830
- Acrbp: ISO from CTD PMID:17013881
- Acsl4: ISO from CTD PMID:17013881
- Acsm3: ISO from CTD PMID:19208208
- Acvr2a: ISO PMID:16337854
- Adam26a (ADAM metallopeptidase domain 26A): EXP from CTD PMID:17013881
- Adam28: ISO from CTD PMID:29662167
- Adam9: ISO from CTD PMID:17018608
- Adamts8: ISO from CTD PMID:29610475
- Adi1: ISO from CTD PMID:17786183
- Adrb2: ISO from CTD PMID:18454446
- Agr2: ISO from CTD PMID:17013881
- Ahcyl2 (S-adenosylhomocysteine hydrolase-like 2): ISO from CTD PMID:24763052
- Ahr: ISO from CTD PMID:20140206
- Akap13 (A kinase anchor protein 13): ISO from CTD PMID:28319090
- Akr1c18: ISO from CTD PMID:17507624
- Akt1 (Akt serine/threonine kinase 1): ISO from CTD PMID:15682402
- Akt2: ISO from CTD PMID:33129824
- Alad: ISO from CTD PMID:24500903
- Aldh1a2: ISO from CTD PMID:16166285
- Alox12b (arachidonate 12-lipoxygenase, 12R type): ISO from CTD PMID:30258081
- Alox5: ISO from CTD PMID:30258081
- Aloxe3 (arachidonate lipoxygenase 3): ISO from CTD PMID:22919386
- Amacr: ISO from CTD PMID:17173048; ISO PMID:20003233
- Antxr2: ISO from CTD PMID:29662167
- Anxa1: ISO from CTD PMID:17566973
- Anxa3: ISO from CTD PMID:17013881
- Anxa4: ISO from CTD PMID:17013881
- Aoc1: IMP PMID:16895983
- Aox1: ISO from CTD PMID:19208208
- Apc: ISO from CTD PMID:17363566
- Apex1: ISO PMID:11309329; ISO from CTD PMID:16406883 | susceptibility, ISO PMID:16406883
- Appl2: ISO from CTD PMID:17013881
- Ar: ISO from CTD PMID:11742035 | onset, IAGP PMID:17906287
- Areg: ISO PMID:14716741
- Arg2: ISO from CTD PMID:23424623
- Arhgef5: ISO from CTD PMID:17013881
- Arid1a: ISO from CTD PMID:29610475
- Arid2: ISO from CTD PMID:29610475
- Arid4a (AT-rich interaction domain 4A): ISO from CTD PMID:29610475
- Arl6ip1: ISO from CTD PMID:17199135
- Ash1l: ISO from CTD PMID:29662167
- Asz1: ISO from CTD PMID:17013881
- Atad3a: ISO from CTD PMID:21584487
- Atf3: ISO from CTD PMID:16516039
- Atm: ISO PMID:14983937; ISO from CTD PMID:17502119
- Atp7b: ISO from CTD PMID:25320179
- Atr: ISO from CTD PMID:25415046
- Aurka: IEP PMID:16707419; ISO PMID:15754349; ISO from CTD PMID:17898866
- Aurkb (aurora kinase B): IEP PMID:16707419
- Azgp1: ISO from CTD PMID:17173048
- B2m: ISO from CTD PMID:17404077
- B4galt4: ISO from CTD PMID:17013881
- Bad: IMP PMID:17607361; ISO from CTD PMID:17542986
- Bap1: ISO from CTD PMID:25231345
- Bax: IEP PMID:18317887; ISO from CTD PMID:17542986
- Baz2a: ISO from CTD PMID:25485837
- Bcar1: ISO from CTD PMID:29295717
- Bcas1: ISO from CTD PMID:15583422
- Bcl2: IEP PMID:18317887; ISO from CTD PMID:16733517
- Bglap: ISO from CTD PMID:14666681
- Birc5: ISO from CTD PMID:29541389
- Bmp7: ISO from CTD PMID:17013881
- Bmpr1b: ISO from CTD PMID:17013881
- Bnip3: ISO from CTD PMID:18163427
- Braf: ISO from CTD PMID:25735316
- Brca1: ISO from CTD PMID:17585057
- Brca2: ISO from CTD PMID:29610475
- Brd4: ISO from CTD PMID:24763052
- Brpf1: ISO from CTD PMID:29610475
- Bsg: ISO PMID:16627983
- Btg2: ISO PMID:11470758
- Calca: ISO from CTD PMID:16222118
- Calr: ISO from CTD PMID:17566973
- Camkk2: ISO from CTD PMID:28634229
- Capns1: ISO from CTD PMID:17013881
- Carm1: ISO PMID:15221992
- Casp3: IEP PMID:18063461
- Casp6: ISO PMID:11406539
- Casp9: ISO from CTD PMID:17199135
- Casz1: ISO from CTD PMID:29662167
- Cav1: IMP PMID:11751529; ISO from CTD PMID:15948133 | disease progression, IAGP PMID:17786030
- Cav2: ISO from CTD PMID:15583422
- Cbr1: ISO from CTD PMID:17013881
- Cbx1: ISO from CTD PMID:17199135
- Cchcr1: ISO from CTD PMID:21743467
- Ccna2: severity, IEP PMID:16452231
- Ccnd1: ISO from CTD PMID:17606477 | disease progression, IEP PMID:14968434
- Ccnd2: ISO from CTD PMID:17016690
- Ccne1: disease progression, IEP PMID:14968434
- Ccnh: ISO from CTD PMID:30705370
- Cd276: ISO from CTD PMID:30614027
- Cd9 (CD9 antigen): ISO from CTD PMID:17013881
- Cdc25b (cell division cycle 25B): ISO from CTD PMID:39180863
- Cdc27 (cell division cycle 27): ISO from CTD PMID:29610475
- Cdh1: ISO from CTD PMID:16813949
- Cdh12 (cadherin 12): ISO from CTD PMID:29662167
- Cdh13: ISO from CTD PMID:17288544
- Cdk1: IDA PMID:17575168; ISO PMID:17460776
- Cdk12: ISO from CTD PMID:29610475
- Cdk2ap2: ISO from CTD PMID:17013881
- Cdkn1a: ISO from CTD PMID:12727815
- Cdkn1b: IMP PMID:18006855; ISO from CTD PMID:12727815 | severity, ISO PMID:18415709
- Cdkn2a: IDA PMID:17178860
- Celf2: ISO from CTD PMID:28319090
- Cenpf: ISO from CTD PMID:29581250
- Chd1: ISO from CTD PMID:29610475
- Chd3: ISO from CTD PMID:29610475
- Chd6: ISO from CTD PMID:29610475
- Chd7: ISO from CTD PMID:29610475
- Chek2: ISO from CTD PMID:12533788
- Chst14: ISO from CTD PMID:27415467
- Chuk: IEP PMID:18317887
- Ciz1: ISO from CTD PMID:24763052
- Cldn3: ISO from CTD PMID:17013881
- Cldn7: ISO from CTD PMID:17013881
- Cldn9: ISO from CTD PMID:17013881
- Clic4 (chloride intracellular channel 4): ISO from CTD PMID:17199135
- Clptm1l: ISO from CTD PMID:19151717
- Clu: ISO from CTD PMID:17148459
- Cnn3: ISO from CTD PMID:17013881
- Cnot3 (CCR4-NOT transcription complex, subunit 3): ISO from CTD PMID:29610475
- Col15a1: ISO from CTD PMID:29610475
- Col5a1: ISO from CTD PMID:29610475
- Col5a3: ISO from CTD PMID:29610475
- Comt: ISO from CTD PMID:17013881
- Cpne3: ISO from CTD PMID:18264096
- Creb3l4: ISO from CTD PMID:27415467
- Crebbp: ISO from CTD PMID:15378487
- Creg1 (cellular repressor of E1A-stimulated genes 1): ISO from CTD PMID:17013881
- Cryab: ISO from CTD PMID:17199135
- Cryl1 (crystallin, lambda 1): ISO from CTD PMID:17013881
- Csf1r: ISO PMID:12381783
- Csrp1: ISO from CTD PMID:17199135
- Cst6: ISO from CTD PMID:19503093
- Ctbp2: ISO from CTD PMID:18264096
- Ctla4 (cytotoxic T-lymphocyte-associated protein 4): IMP PMID:9223321
- Ctnnb1 (catenin beta 1): IEP PMID:17638904; ISO from CTD PMID:17363566
- Ctsb: ISO from CTD PMID:19503093
- Ctsd: ISO from CTD PMID:17013881
- Cul3: ISO from CTD PMID:29610475
- Cx3cl1: ISO from CTD PMID:17199135
- Cxcl12: ISO from CTD PMID:17785557
- Cxcl15: ISO from CTD PMID:16606632
- Cyp11b2: ISO from CTD PMID:25735316
- Cyp17a1: ISO from CTD PMID:15538743
- Cyp19a1: ISO from CTD PMID:16424004
- Cyp1a1: ISO from CTD PMID:11275366
- Cyp1b1: ISO from CTD PMID:17704407
- Cyp2a5: ISO from CTD PMID:21716162
- Cyp2c38: ISO from CTD PMID:21716162
- Cyp2c52-ps: ISO from CTD PMID:21716162
- Cyp2d22: EXP from CTD PMID:17013881
- Cyp2e1: ISO from CTD PMID:12771559
- Cyp3a13: ISO from CTD PMID:18306354
- Cyp7b1: ISO from CTD PMID:17639508
- Dab2ip: ISO from CTD PMID:18073375
- Dag1: ISO from CTD PMID:17013881
- Dcaf6: ISO from CTD PMID:24763052
- Dcxr: ISO from CTD PMID:17013881
- Ddr1: ISO from CTD PMID:24763052
- Defb1: ISO from CTD PMID:17013881
- Degs1: ISO from CTD PMID:17013881
- Dhdh: ISO from CTD PMID:21716162
- Dhx30 (DExH-box helicase 30): ISO from CTD PMID:29610475
- Diablo: ISO from CTD PMID:17718901
- Dnajc10: ISO from CTD PMID:17013881
- Dnajc3: ISO from CTD PMID:17013881
- Dnase1l2: ISO from CTD PMID:17013881
- Dnmt1: IMP PMID:20584988; ISO from CTD PMID:22581815 | treatment, IEP PMID:24038143
- Dnmt3b (DNA methyltransferase 3B): ISO from CTD PMID:16012746
- Dot1l: ISO from CTD PMID:32814769
- Eaf2 (ELL associated factor 2): ISO from CTD PMID:20564326
- Efemp2: ISO from CTD PMID:17929269
- Egf: ISO from CTD PMID:16340751
- Egfr: ISO from CTD PMID:15302576
- Egr1: ISO from CTD PMID:16552752
- Ehbp1: ISO from CTD PMID:23593118
- Ehf: ISO from CTD PMID:17013881
- Ehhadh: ISO from CTD PMID:29610475
- Ei24: ISO from CTD PMID:17013881
- Eif2ak2 (eukaryotic translation initiation factor 2-alpha kinase 2): ISO from CTD PMID:17199135
- Eif3a: ISO from CTD PMID:17013881
- Eif3h: ISO from CTD PMID:14997205
- Elac2: ISO from CTD PMID:16114055
- Emp1 (epithelial membrane protein 1): ISO from CTD PMID:17199135
- Emp3: ISO from CTD PMID:15583422
- Enpp5: ISO from CTD PMID:17013881
- Epcam: ISO from CTD PMID:17013881
- Ephx1: ISO from CTD PMID:17919073
- Eps8l3: ISO from CTD PMID:19223546
- Erbb2: ISO from CTD PMID:11222871
- Erbb3: ISO from CTD PMID:17634423
- Ercc1: disease progression, IMP PMID:22212909
- Ercc2: ISO from CTD PMID:17695467
- Erf: ISO from CTD PMID:29610475
- Erg: ISO from CTD PMID:17173048
- Erp29 (endoplasmic reticulum protein 29): ISO from CTD PMID:17013881
- Erp44: ISO from CTD PMID:17013881
- Esr1: ISO from CTD PMID:16220300
- Esr2: ISO from CTD PMID:15046698 | disease progression, ISO PMID:17908481
- Etv1: ISO from CTD PMID:17173048
- Etv3: ISO from CTD PMID:29610475
- Etv4: ISO from CTD PMID:17173048
- Etv5: ISO from CTD PMID:27783944
- Ewsr1: ISO from CTD PMID:27783944
- Ezh2: ISO from CTD PMID:17003774
- Ezr: ISO from CTD PMID:17013881
- Faf2: ISO from CTD PMID:17199135
- Fas: IAGP PMID:18265979
- Fasl: ISO from CTD PMID:17875776
- Fbln1: ISO from CTD PMID:17929269
- Fbln5: ISO from CTD PMID:17929269
- Fbxo44: ISO from CTD PMID:17199135
- Fgf10: ISO from CTD PMID:21743467
- Fgf2: ISO from CTD PMID:12644816
- Fgf6: ISO PMID:10945637
- Fgf8: ISO PMID:11406643 | disease progression, ISO PMID:10343609; ISO PMID:12778074
- Fgfr4: ISO from CTD PMID:15448004
- Fhit: ISO from CTD PMID:17548701
- Flt1 (FMS-like tyrosine kinase 1): ISO PMID:10475375; ISO PMID:12824880
- Flt3: IMP PMID:10786663
- Folh1: ISO from CTD PMID:18247401
- Foxa1: ISO from CTD PMID:22610119
- Foxa3: ISO from CTD PMID:22919386
- Foxc1: ISO from CTD PMID:17199135
- Foxo1: ISO from CTD PMID:29662167
- Foxp4: ISO from CTD PMID:20676098
- Fzd4: ISO PMID:18068632
- Gadd45a (growth arrest and DNA-damage-inducible 45 alpha): ISO from CTD PMID:19190346
- Galnt3: ISO from CTD PMID:17013881
- Gcnt1: ISO from CTD PMID:15882971
- Gdf15: ISO from CTD PMID:16775185
- Ggt1: ISO from CTD PMID:17013881
- Ghr: ISO from CTD PMID:17220348
- Ghrhr: disease progression, IAGP PMID:15870705
- Gja1: ISO from CTD PMID:17199135
- Gng5: ISO from CTD PMID:17013881
- Gnmt: ISO from CTD PMID:17332283
- Golga4 (golgin A4): ISO from CTD PMID:17013881
- Gpx3: ISO from CTD PMID:17804715
- Grb7: ISO from CTD PMID:17013881
- Greb1: ISO from CTD PMID:16496412
- Grhpr: ISO from CTD PMID:17013881
- Grpr (gastrin releasing peptide receptor): ISO from CTD PMID:17204703
- Gsk3b: ISO from CTD PMID:16421604
- Gstcd: ISO from CTD PMID:21716162
- Gstk1: ISO from CTD PMID:17013881
- Gstm1: ISO from CTD PMID:11275366
- Gstm5 (glutathione S-transferase, mu 5): ISO from CTD PMID:14968442
- Gsto1: ISO from CTD PMID:17013881
- Gstp1: ISO from CTD PMID:11196146
- Gstt1 (glutathione S-transferase, theta 1): ISO from CTD PMID:11275366
- Gstt3: EXP from CTD PMID:17013881
- Gucd1: ISO from CTD PMID:24763052
- H2bc8: ISO from CTD PMID:19208208
- H4c12: ISO from CTD PMID:19208208
- Hao1: ISO from CTD PMID:17013881
- Hbb-bh1: ISO from CTD PMID:19208208
- Hdac1: ISO PMID:15042618; ISO PMID:18212746
- Hdac6: ISO from CTD PMID:24763052
- Herpud1: ISO from CTD PMID:17013881
- Hif1a: ISO from CTD PMID:16205110
- Hmgb2: ISO from CTD PMID:29877212
- Hmgn5: ISO from CTD PMID:22109888
- Hmox1: ISO from CTD PMID:25246272
- Hnf1b: ISO from CTD PMID:18264096
- Hnrnph1: ISO from CTD PMID:17566973
- Hnrnpk: disease progression, IEP PMID:22015967
- Hoxb13: ISO from CTD PMID:23104005
- Hoxb9: ISO from CTD PMID:27182052
- Hoxd3: ISO from CTD PMID:19283074
- Hpgd: ISO from CTD PMID:17013881
- Hpn (hepsin): ISO from CTD PMID:15583422
- Hras: ISO from CTD PMID:29610475
- Hsd17b1: ISO from CTD PMID:17507624
- Hsd17b3: ISO from CTD PMID:12210481
- Hsd3b1: ISO from CTD PMID:17826523
- Hsp90ab1: ISO from CTD PMID:17566973
- Hsp90b1: ISO from CTD PMID:17566973
- Hspa1a: ISO from CTD PMID:15764345
- Icam1: ISO from CTD PMID:16606632
- Id3: ISO from CTD PMID:17199135
- Idh1: ISO from CTD PMID:29610475
- Igf1: ISO from CTD PMID:16465378; ISO PMID:19171036
- Igf2r: ISO from CTD PMID:29610475
- Igfbp3: ISO from CTD PMID:15318950
- Igfbp6: ISO from CTD PMID:15846301
- Igfbp7: ISO from CTD PMID:12592389
- Igsf5: ISO from CTD PMID:17013881
- Il10: ISO from CTD PMID:16284379
- Il16: ISO from CTD PMID:18264096
- Il17rc (interleukin 17 receptor C): ISO from CTD PMID:17603628
- Il17rd: ISO from CTD PMID:16474841
- Il18: ISO from CTD PMID:17688413
- Il1rn: ISO from CTD PMID:16106254
- Il2: ISO from CTD PMID:17115417
- Il24: ISO from CTD PMID:14678967
- Il27: ISO from CTD PMID:21801027
- Il6: ISO from CTD PMID:15672864
- Il6st: ISO from CTD PMID:29610475
- Ins2: ISO from CTD PMID:12610512
- Insr: ISO PMID:18042933
- Ints4: ISO from CTD PMID:24763052
- Irak4 (interleukin-1 receptor-associated kinase 4): ISO from CTD PMID:16537705
- Irs1: ISO from CTD PMID:15678496
- Itgb3: ISO from CTD PMID:16158739
- Itpr1: ISO from CTD PMID:17199135
- Itsn1 (intersectin 1 (SH3 domain protein 1A)): ISO from CTD PMID:29610475
- Itsn2: ISO from CTD PMID:29610475
- Ivns1abp: ISO from CTD PMID:19208208
- Jade2: ISO from CTD PMID:29610475
- Jak1: ISO from CTD PMID:29610475
- Jak2: ISO from CTD PMID:17199135
- Jazf1: ISO from CTD PMID:18264096
- Jmjd6: ISO from CTD PMID:30619488
- Jun: ISO PMID:17634427 | disease progression, ISO PMID:17634427
- Jup: ISO from CTD PMID:17013881
- Kat5: ISO PMID:23056207
- Kat6a: ISO from CTD PMID:29662167
- Kdelr1 (KDEL (Lys-Asp-Glu-Leu) endoplasmic reticulum protein retention receptor 1): ISO from CTD PMID:17013881
- Kdm6a: ISO from CTD PMID:29610475
- Keap1: ISO from CTD PMID:24763052
- Klf15: ISO from CTD PMID:17013881
- Klf6: ISO from CTD
- Klk5: ISO from CTD PMID:16517595
- Kmt2a: ISO from CTD PMID:29610475
- Kmt2c: ISO from CTD PMID:29610475
- Kmt2d: ISO from CTD PMID:29610475
- Kras: IAGP PMID:19117991; ISO from CTD PMID:29610475

Identifier: DOID:9002304
Synonyms: prostate neoplasm; prostate neoplasms; prostatic neoplasm
Parent terms: is a prostate disease; is a Male Genital Neoplasms
Child terms with annotated genes: prostate cancer (1344)
